Oreochromis aureus: curated Gene Ontology annotations
Source: UniProt-GOA
Evidence codes: ISS sequence or structural similarity

cytoplasm (cellular component, GO:0005737)
- hsp70 (Heat shock protein 70): located in, ISS (part of liver)

nucleus (cellular component, GO:0005634)
- hsp70: located in, ISS (part of liver)
- esr1 (Estrogen receptor): located in, ISS
